Organism: Homo sapiens
Source: miEAA, GO Annotations indirect mature

microRNAs (365):
hsa-let-7a-2-3p, hsa-let-7b-5p, hsa-let-7c-3p, hsa-let-7g-3p, hsa-miR-1-3p, hsa-miR-100-5p, hsa-miR-101-3p, hsa-miR-106a-5p, hsa-miR-106b-3p, hsa-miR-1227-3p, hsa-miR-1229-5p, hsa-miR-1236-3p, hsa-miR-124-3p, hsa-miR-1260b, hsa-miR-1261, hsa-miR-1265, hsa-miR-1267, hsa-miR-1273h-5p, hsa-miR-1277-5p, hsa-miR-1284, hsa-miR-129-5p, hsa-miR-1299, hsa-miR-1303, hsa-miR-1306-5p, hsa-miR-132-3p,
hsa-miR-1321, hsa-miR-146b-5p, hsa-miR-149-3p, hsa-miR-155-5p, hsa-miR-15a-5p, hsa-miR-15b-5p, hsa-miR-16-1-3p, hsa-miR-16-5p, hsa-miR-182-5p, hsa-miR-1827, hsa-miR-185-3p, hsa-miR-185-5p, hsa-miR-186-5p, hsa-miR-190a-3p, hsa-miR-1910-3p, hsa-miR-1915-3p, hsa-miR-193b-3p, hsa-miR-193b-5p, hsa-miR-196a-5p, hsa-miR-196b-3p, hsa-miR-197-3p, hsa-miR-197-5p, hsa-miR-2054, hsa-miR-21-5p, hsa-miR-2114-3p,
hsa-miR-212-3p, hsa-miR-215-3p, hsa-miR-218-5p, hsa-miR-221-3p, hsa-miR-222-3p, hsa-miR-223-5p, hsa-miR-2467-3p, hsa-miR-25-3p, hsa-miR-2681-3p, hsa-miR-2681-5p, hsa-miR-2682-5p, hsa-miR-298, hsa-miR-29a-3p, hsa-miR-29b-3p, hsa-miR-29c-3p, hsa-miR-30a-5p, hsa-miR-30b-3p, hsa-miR-30c-1-3p, hsa-miR-30c-2-3p, hsa-miR-30c-5p, hsa-miR-30e-3p, hsa-miR-30e-5p, hsa-miR-3120-5p, hsa-miR-3122, hsa-miR-3125,
hsa-miR-3132, hsa-miR-3134, hsa-miR-3149, hsa-miR-3150b-3p, hsa-miR-3151-5p, hsa-miR-3152-3p, hsa-miR-3154, hsa-miR-3155a, hsa-miR-3155b, hsa-miR-3159, hsa-miR-3160-3p, hsa-miR-3161, hsa-miR-3162-3p, hsa-miR-3162-5p, hsa-miR-32-5p, hsa-miR-320a-3p, hsa-miR-323b-3p, hsa-miR-324-3p, hsa-miR-324-5p, hsa-miR-329-3p, hsa-miR-330-5p, hsa-miR-331-3p, hsa-miR-335-5p, hsa-miR-338-5p, hsa-miR-33a-5p,
hsa-miR-340-5p, hsa-miR-342-3p, hsa-miR-34a-5p, hsa-miR-34b-5p, hsa-miR-3612, hsa-miR-362-3p, hsa-miR-363-3p, hsa-miR-363-5p, hsa-miR-3654, hsa-miR-3663-5p, hsa-miR-367-3p, hsa-miR-367-5p, hsa-miR-3672, hsa-miR-3686, hsa-miR-3689a-3p, hsa-miR-3689b-3p, hsa-miR-3689c, hsa-miR-3690, hsa-miR-373-3p, hsa-miR-375-3p, hsa-miR-377-5p, hsa-miR-378a-3p, hsa-miR-378a-5p, hsa-miR-378b, hsa-miR-378c,
hsa-miR-378d, hsa-miR-378e, hsa-miR-378f, hsa-miR-378h, hsa-miR-378i, hsa-miR-379-3p, hsa-miR-380-3p, hsa-miR-383-3p, hsa-miR-3913-5p, hsa-miR-3916, hsa-miR-3919, hsa-miR-3924, hsa-miR-3929, hsa-miR-3937, hsa-miR-3941, hsa-miR-411-3p, hsa-miR-411-5p, hsa-miR-421, hsa-miR-422a, hsa-miR-423-5p, hsa-miR-4254, hsa-miR-4257, hsa-miR-4282, hsa-miR-4283, hsa-miR-4294,
hsa-miR-4300, hsa-miR-4306, hsa-miR-431-5p, hsa-miR-4320, hsa-miR-4325, hsa-miR-4326, hsa-miR-4423-3p, hsa-miR-4423-5p, hsa-miR-4436a, hsa-miR-4438, hsa-miR-4455, hsa-miR-4477a, hsa-miR-4478, hsa-miR-4489, hsa-miR-4493, hsa-miR-4495, hsa-miR-4497, hsa-miR-449c-5p, hsa-miR-450a-1-3p, hsa-miR-4510, hsa-miR-4534, hsa-miR-4537, hsa-miR-455-3p, hsa-miR-455-5p, hsa-miR-4640-3p,
hsa-miR-4644, hsa-miR-4649-3p, hsa-miR-4651, hsa-miR-4652-3p, hsa-miR-4659a-3p, hsa-miR-4659b-3p, hsa-miR-4668-5p, hsa-miR-4672, hsa-miR-4675, hsa-miR-4687-3p, hsa-miR-4691-5p, hsa-miR-4709-5p, hsa-miR-4710, hsa-miR-4711-3p, hsa-miR-4715-3p, hsa-miR-4716-5p, hsa-miR-4717-5p, hsa-miR-4722-5p, hsa-miR-4728-5p, hsa-miR-4731-3p, hsa-miR-4735-5p, hsa-miR-4738-3p, hsa-miR-4739, hsa-miR-4741, hsa-miR-4743-3p,
hsa-miR-4743-5p, hsa-miR-4756-5p, hsa-miR-4775, hsa-miR-4778-5p, hsa-miR-4781-3p, hsa-miR-4782-5p, hsa-miR-4784, hsa-miR-4789-3p, hsa-miR-4789-5p, hsa-miR-4797-5p, hsa-miR-4801, hsa-miR-483-5p, hsa-miR-484, hsa-miR-485-5p, hsa-miR-488-5p, hsa-miR-493-5p, hsa-miR-495-5p, hsa-miR-497-5p, hsa-miR-5000-3p, hsa-miR-5011-5p, hsa-miR-505-3p, hsa-miR-511-3p, hsa-miR-511-5p, hsa-miR-513b-5p, hsa-miR-516b-5p,
hsa-miR-5186, hsa-miR-539-5p, hsa-miR-548a-3p, hsa-miR-548ar-3p, hsa-miR-548az-3p, hsa-miR-548e-3p, hsa-miR-548f-3p, hsa-miR-548m, hsa-miR-550b-2-5p, hsa-miR-551b-5p, hsa-miR-552-3p, hsa-miR-5580-3p, hsa-miR-5582-3p, hsa-miR-5582-5p, hsa-miR-5587-5p, hsa-miR-5591-5p, hsa-miR-5692a, hsa-miR-5702, hsa-miR-5706, hsa-miR-574-5p, hsa-miR-582-5p, hsa-miR-589-3p, hsa-miR-590-3p, hsa-miR-591, hsa-miR-592,
hsa-miR-599, hsa-miR-603, hsa-miR-605-3p, hsa-miR-6071, hsa-miR-6074, hsa-miR-6077, hsa-miR-608, hsa-miR-6086, hsa-miR-6126, hsa-miR-6127, hsa-miR-6129, hsa-miR-6130, hsa-miR-6131, hsa-miR-6133, hsa-miR-615-3p, hsa-miR-630, hsa-miR-642b-5p, hsa-miR-645, hsa-miR-6499-3p, hsa-miR-650, hsa-miR-6500-3p, hsa-miR-6501-5p, hsa-miR-6504-3p, hsa-miR-6511a-5p, hsa-miR-6512-3p,
hsa-miR-6513-5p, hsa-miR-6516-3p, hsa-miR-6516-5p, hsa-miR-665, hsa-miR-6720-5p, hsa-miR-6726-5p, hsa-miR-6731-5p, hsa-miR-6745, hsa-miR-6746-5p, hsa-miR-6749-3p, hsa-miR-6756-5p, hsa-miR-6758-5p, hsa-miR-676-5p, hsa-miR-6760-5p, hsa-miR-6764-5p, hsa-miR-6766-5p, hsa-miR-6768-5p, hsa-miR-6770-5p, hsa-miR-6771-5p, hsa-miR-6773-3p, hsa-miR-6779-5p, hsa-miR-6780a-5p, hsa-miR-6782-5p, hsa-miR-6785-5p, hsa-miR-6788-5p,
hsa-miR-6792-3p, hsa-miR-6793-3p, hsa-miR-6798-3p, hsa-miR-6799-5p, hsa-miR-6801-5p, hsa-miR-6808-5p, hsa-miR-6812-3p, hsa-miR-6818-3p, hsa-miR-6823-3p, hsa-miR-6828-3p, hsa-miR-6830-3p, hsa-miR-6832-3p, hsa-miR-6832-5p, hsa-miR-6843-3p, hsa-miR-6844, hsa-miR-6848-3p, hsa-miR-6849-3p, hsa-miR-6856-5p, hsa-miR-6859-5p, hsa-miR-6861-5p, hsa-miR-6864-3p, hsa-miR-6864-5p, hsa-miR-6866-5p, hsa-miR-6871-5p, hsa-miR-6872-3p,
hsa-miR-6873-5p, hsa-miR-6875-3p, hsa-miR-6878-5p, hsa-miR-6880-5p, hsa-miR-6883-3p, hsa-miR-6883-5p, hsa-miR-6884-5p, hsa-miR-6888-3p, hsa-miR-6893-5p, hsa-miR-7-5p, hsa-miR-708-5p, hsa-miR-7106-5p, hsa-miR-7151-3p, hsa-miR-7159-5p, hsa-miR-7160-5p, hsa-miR-744-3p, hsa-miR-7515, hsa-miR-769-3p, hsa-miR-7703, hsa-miR-7855-5p, hsa-miR-8055, hsa-miR-8056, hsa-miR-8063, hsa-miR-8070, hsa-miR-8080,
hsa-miR-8082, hsa-miR-8085, hsa-miR-8485, hsa-miR-874-5p, hsa-miR-877-5p, hsa-miR-887-3p, hsa-miR-887-5p, hsa-miR-892a, hsa-miR-920, hsa-miR-92a-2-5p, hsa-miR-92a-3p, hsa-miR-92b-3p, hsa-miR-940, hsa-miR-96-3p, hsa-miR-96-5p

microRNA set: positive regulation of T cell receptor signaling pathway (GO:0050862)
